GO term: negative regulation of keratinocyte migration
Species: Canis lupus familiaris
Database: Gene Ontology annotations
Description: Any process that stops, prevents, or reduces the frequency, rate or extent of keratinocyte migration.
Identifier: GO:0051548
Synonyms: down regulation of keratinocyte migration; down-regulation of keratinocyte migration; downregulation of keratinocyte migration
Parent terms: is a negative regulation of epithelial cell migration; is a regulation of keratinocyte migration
Regulates: negatively regulates keratinocyte migration
Aspect: biological process
Evidence codes: IEA electronic annotation

Genes annotated directly (1):
- PTEN (phosphatase and tensin homolog): involved in, IEA
